abnormal epidermal layer morphology
Mus musculus, Mouse Genome Informatics, Mammalian Phenotype annotations of single-gene genotypes

any structural anomaly of the superficial epithelial portion of the skin

Identifier: MP:0001216
Synonyms: abnormal epidermis morphology
Parent terms: is a abnormal skin morphology
Child terms with annotated genes: absent epidermis (2); thin epidermis (33); thick epidermis (83); epidermal necrosis (6); epidermal atrophy (3); epidermal hyperplasia (67); epidermal desquamation (7); abnormal epidermis stratum basale morphology (36); abnormal epidermis suprabasal layer morphology (15); abnormal epidermis stratum spinosum morphology (67); abnormal epidermis stratum granulosum morphology (73); abnormal epidermis stratum corneum morphology (139); abnormal keratinocyte morphology (54); epidermal cyst (6); abnormal epidermal immune compartment (9)

Genes whose perturbation gives this phenotype (77):
- Abca12 (ATP-binding cassette, sub-family A member 12): Abca12<tm1Shzu>/Abca12<tm1Shzu> PMID:18632686
- Ahr (aryl-hydrocarbon receptor): Ahr<tm1Gonz>/Ahr<tm1Gonz> PMID:9396142
- Bcl11b (B cell leukemia/lymphoma 11B): Bcl11b<tm1.2Leid>/Bcl11b<tm1.2Leid> PMID:19092943
- Brca2 (breast cancer 2, early onset): Brca2<tm1Cbl>/Brca2<tm1Cbl> PMID:9398843
- Card14 (caspase recruitment domain family, member 14): Card14<em9Lutzy>/Card14<+> PMID:29689250
- Cd109 (CD109 antigen): Cd109<tm1Mat>/Cd109<tm1Mat> PMID:22846721
- Cd34 (CD34 antigen): Cd34<tm1Szk>/Cd34<tm1Szk> PMID:17483328
- Cdsn (corneodesmosin): Cdsn<tm1Mmat>/Cdsn<tm1Mmat> PMID:18436651
- Chuk (conserved helix-loop-helix ubiquitous kinase): Chuk<tm1Ver>/Chuk<tm1Ver> PMID:10346820; Chuk<tm1.1Mpa>/Chuk<tm1.1Mpa> PMID:17351639
- Col17a1 (collagen, type XVII, alpha 1): Col17a1<tm1Shzu>/Col17a1<tm1Shzu> PMID:17322897
- Col7a1 (collagen, type VII, alpha 1): Col7a1<tm1Lbt>/Col7a1<tm1Lbt> PMID:18382769
- Cyp26b1 (cytochrome P450, family 26, subfamily b, polypeptide 1): Cyp26b1<tm1Hmd>/Cyp26b1<tm1Hmd> PMID:22366455
- Dgat1 (diacylglycerol O-acyltransferase 1): Dgat1<tm1Far>/Dgat1<tm1Far> PMID:19028692
- Dgat2 (diacylglycerol O-acyltransferase 2): Dgat2<tm1Far>/Dgat2<tm1Far> PMID:14668353
- Dsc1 (desmocollin 1): Dsc1<tm1Dga>/Dsc1<tm1Dga> PMID:11714727
- Edaradd (EDAR associated via death domain): Edaradd<cr>/Edaradd<cr> PMID:1166079
- Egfr (epidermal growth factor receptor): Egfr<tm1Wag>/Egfr<tm1Wag> PMID:7618085
- Elovl4 (ELOVL fatty acid elongase 4): Elovl4<tm1Wked>/Elovl4<tm1Wked> PMID:17356513
- Fa2h (fatty acid 2-hydroxylase): Fa2h<tm1Meck>/Fa2h<tm1Meck> PMID:21628453
- Fgf10 (fibroblast growth factor 10): Fgf10<tm1Wss>/Fgf10<tm1Wss> PMID:14530295
- Fgfr2 (fibroblast growth factor receptor 2): Fgfr2<tm3Dsn>/Fgfr2<tm3Dsn> PMID:14530295
- Flg (filaggrin): Flg<ft>/Flg<ft> PMID:24084074
- Foxn1 (forkhead box N1): Foxn1<nu>/Foxn1<nu> PMID:2288204
- Foxp3 (forkhead box P3): Foxp3<sf>/Y PMID:2053595
- Frem1 (Fras1 related extracellular matrix protein 1): Frem1<heb>/Frem1<heb> PMID:6793660
- Gjb6 (gap junction protein, beta 6): Gjb6<tm2.2Kwi>/Gjb6<tm2.2Kwi> PMID:24685692
- Gli3 (GLI-Kruppel family member GLI3): Gli3<Xt>/Gli3<Xt> PMID:6049666
- Grhl1 (grainyhead like transcription factor 1): Grhl1<tm1Jane>/Grhl1<tm1Jane> PMID:18288204
- Grhl3 (grainyhead like transcription factor 3): Grhl3<tm1Bogi>/Grhl3<tm1Bogi> PMID:16949565
- Gsdma3 (gasdermin A3): Gsdma3<Rim3>/Gsdma3<Rim3> PMID:9434940; Gsdma3<Rim3>/Gsdma3<+> PMID:9434940
- Hoxc13 (homeobox C13): Hoxc13<N>/Hoxc13<+> PMID:7000960
- Hr (Hr, lysine demethylase and nuclear receptor corepressor): Hr<m1Enu>/Hr<m1Enu> PMID:16455232; Hr<Hp>/Hr<Hp> PMID:19513791; Hr<Hp>/Hr<+> PMID:19513791
- Il17c (interleukin 17C): Il17c<tm1Lex>/Il17c<tm1Lex> PMID:21993848
- Il1rn (interleukin 1 receptor antagonist): Il1rn<tm1Nick>/Il1rn<tm1Nick> PMID:15086551
- Irf6 (interferon regulatory factor 6): Irf6<tm1Mjd>/Irf6<tm1Mjd> PMID:17041603; Irf6<Gt(OST398253)Lex>/Irf6<Gt(OST398253)Lex> PMID:17041601
- Itgb2 (integrin beta 2): Itgb2<tm1Bay>/Itgb2<tm1Bay> PMID:8700894
- Itgb4 (integrin beta 4): Itgb4<tm1Fgg>/Itgb4<tm1Fgg> PMID:9670011
- Jup (junction plakoglobin): Jup<tm1Kem>/Jup<tm1Kem> PMID:8954745
- Kprp (keratinocyte expressed, proline-rich): Kprp<tm1Msug>/Kprp<+> PMID:30905808
- Krt10 (keratin 10): Krt10<tm2Tmm>/Krt10<tm2Tmm> PMID:11408568
- Krt14 (keratin 14): Krt14<tm1(Krt10)Pko>/Krt14<tm1(Krt10)Pko> PMID:17118961
- Krt5 (keratin 5): Krt5<tm1Tmm>/Krt5<tm1Tmm> PMID:11408584
- Krt76 (keratin 76): Krt76<tm1a(KOMP)Wtsi>/Krt76<tm1a(KOMP)Wtsi> PMID:24721909
- Lama3 (laminin, alpha 3): Lama3<tm1Crt>/Lama3<tm1Crt> PMID:10366601
- Lbr (lamin B receptor): Lbr<ic>/Lbr<ic> PMID:4463225; Lbr<ic-2J>/Lbr<ic-2J> PMID:12490533; Lbr<ic-3J>/Lbr<ic-3J> PMID:12490533
- Lep (leptin): Lep<ob>/Lep<ob> PMID:17130477
- Lmna (lamin A): Lmna<Dhe>/Lmna<Dhe> PMID:20376364
- Map3k11 (mitogen-activated protein kinase kinase kinase 11): Map3k11<m1J>/Map3k11<m1J>
- Mysm1 (myb-like, SWIRM and MPN domains 1): Mysm1<tm1a(KOMP)Wtsi>/Mysm1<tm1a(KOMP)Wtsi> PMID:24721909
- Nfkbiz (nuclear factor of kappa light polypeptide gene enhancer in B cells inhibitor, zeta): Nfkbiz<tm1Aki>/Nfkbiz<tm1Aki> PMID:18441309
- Ng (nackig): Ng/Ng PMID:686820
- Nin (ninein): Nin<tm1d(EUCOMM)Hmgu>/Nin<tm1d(EUCOMM)Hmgu> PMID:30923192
- olt (oligotriche): olt/olt PMID:19002527
- pf (pupoid fetus): pf/pf PMID:6200370
- Pkp3 (plakophilin 3): Pkp3<tm1.1Fvr>/Pkp3<tm1.1Fvr> PMID:18079750
- Plod3 (procollagen-lysine, 2-oxoglutarate 5-dioxygenase 3): Plod3<tm2.1Rmyl>/Plod3<tm2.1Rmyl> PMID:16467571
- Pnpla1 (patatin-like phospholipase domain containing 1): Pnpla1<tm1.1Fpwr>/Pnpla1<tm1.1Fpwr> PMID:27751867
- Ppara (peroxisome proliferator activated receptor alpha): Ppara<tm1Gonz>/Ppara<tm1Gonz> PMID:12485431; Ppara<tm1Gonz>/Ppara<tm1Gonz> PMID:10951268
- Ppp1r13l (protein phosphatase 1, regulatory subunit 13 like): Ppp1r13l<tm1.1Xlu>/Ppp1r13l<tm1.1Xlu> PMID:21930934
- Ptges3 (prostaglandin E synthase 3): Ptges3<tm1Nkt>/Ptges3<tm1Nkt> PMID:17719010
- Rabgef1 (RAB guanine nucleotide exchange factor (GEF) 1): Rabgef1<tm1Glli>/Rabgef1<tm1Glli> PMID:15235600
- Raf1 (Raf1 proto-oncogene, serine/threonine kinase): Raf1<tm1Zim>/Raf1<tm1Zim> PMID:9767153
- Sfn (stratifin): Sfn<Er>/Sfn<Er> PMID:6174530; Sfn<Er>/Sfn<Er> PMID:6746880
- Sgk3 (serum/glucocorticoid regulated kinase 3): Sgk3<fz>/Sgk3<fz> PMID:4618567
- Sgpp1 (sphingosine-1-phosphate phosphatase 1): Sgpp1<tm1(KOMP)Vlcg>/Sgpp1<tm1(KOMP)Vlcg> PMID:23637227
- Sharpin (SHANK-associated RH domain interacting protein): Sharpin<cpdm>/Sharpin<cpdm> PMID:8362989
- Slc27a4 (solute carrier family 27 (fatty acid transporter), member 4): Slc27a4<tm1Wsr>/Slc27a4<tm1Wsr> PMID:12821645; Slc27a4<pskn>/Slc27a4<pskn> PMID:23226340
- soc (soft coat): soc/soc
- Spink5 (serine peptidase inhibitor, Kazal type 5): Spink5<tm1Drh>/Spink5<tm1Drh> PMID:15590704; Spink5<tm1Hov>/Spink5<tm1Hov> PMID:15619623
- T (brachyury, T-box transcription factor T): T/T
- Tgm1 (transglutaminase 1, K polypeptide): Tgm1<tm1Kfyn>/Tgm1<tm1Kfyn> PMID:9448282
- Trp63 (transformation related protein 63): Trp63<tm2Brd>/Trp63<tm2Brd> PMID:10227293; Trp63<tm1Brd>/Trp63<tm1Brd> PMID:10227293; Trp63<tm2Brd>/Trp63<tm2Brd> PMID:16107615; 4 more
- Trps1 (transcriptional repressor GATA binding 1): Trps1<tm1Ymur>/Trps1<tm1Ymur> PMID:25514040
- Ttc7 (tetratricopeptide repeat domain 7): Ttc7<fsn>/Ttc7<fsn>; Ttc7<fsn>/Ttc7<fsn> PMID:7650236
- Ve (velvet coat): Ve/Ve<+>
- Xpa (xeroderma pigmentosum, complementation group A): Xpa<tm1Hvs>/Xpa<tm1Hvs> PMID:19114557
- Zdhhc21 (zinc finger, DHHC domain containing 21): Zdhhc21<dep>/Zdhhc21<dep> PMID:791749; Zdhhc21<dep>/Zdhhc21<dep> PMID:19956733

Further genes annotated to more specific terms (207):
Abhd5, Acer1, Acp2, Akt1, Aldh3a2, Alo1, Alo2, Alox12b, Aloxe3, Ankrd1, Aox4, Apc, Asb1, Asl, Ass1, Atp2a2, Atr, Awat2, B4galt1, ba, Bdnf, Bivm, Blmh, Brd4, Cask,
Casp14, Cav1, Cbs, Cd44, Cdk11b, Cers3, Cers4, Ces2f, Cfap53, Cisd2, Cldn1, Cnot4, Crh, Cst6, Ctse, Ctsl, Cyld, Cyp27b1, Cyp4f39, Cyp7a1, Dkc1, Dmkn, Dsg3, Dsg4, Dsp,
Ebp, Eda, Elovl1, Elovl3, Ercc2, Ercc3, Errfi1, Esr2, Evpl, exf, Fas, Fbxo11, Fermt1, Fst, Gab1, Gba1, Gja1, Gjb3, Gk5, Gpx8, Gt(ROSA)26Sor, Gtf2ird1, Hbegf, Hells, Hoxa13,
Ifnlr1, Ift27, Igf1r, Ikbkg, Il22, Il36rn, Ilk, Irf2, Itgb5, Itih5, Itpa, Jag2, Kdf1, Keap1, Kl, Klf4, Klk11, Krt1, Krt16, Krt2, Krt36, Krt6a, Krt6b, Krt9, Lamc2,
Lgr4, Loricrin, Loxl2, Lrig1, Lrrc8a, Ly6a, Map3k1, Mapk8, Mapk9, Mir205, Mkrn2, Morf4l1, Mpv17, Mpzl3, Mta2, N4bp1, Nacc2, Ncoa6, Neu1, Nfkbia, Nipal4, Noa, Nr1h2, Nsdhl, Nsun2,
Ntmt1, Paqr3, Pbk, Pdgfra, Pkp1, Pla2g4e, Plcd1, Plcl1, Plec, Porcn, Pou2f3, Pou3f2, Ppard, Ppp2r5a, Prkca, Prkch, Prss8, Psmb10, Pstpip2, Ptch2, Ptgs1, Ptgs2, Pthlh, Rag1, Rarg,
Rassf9, Rela, Relb, Rgn, Rgsc45, Rhbdf2, Ripk4, Rock1, Runx2, Rxra, Sav1, Sbsn, Scd1, Scd2, Scg5, Sdr9c7, seb, Sh3bgrl3, Shh, Skint2, Slc30a4, Slc9a1, Slurp1, Slurp2, Smn1,
Snap29, snthr, snthr2, Socs1, Sox21, Sp6, Sqstm1, St14, Stard7, Stat6, Sufu, Svep1, Syne2, Tbk1, Tmem79, Tmpo, Tmprss13, Tnfaip3, Traf3ip2, Trpv3, Tuft1, Twist2, Ube2w, Uros, Vcan,
Vdr, Wdr1, Xpc, Zdhhc13, Zdhhc2, Zfp750, Zmpste24
